Organism: Schizosaccharomyces pombe
Source: PomBase single-locus phenotype annotations

Genes whose perturbation gives this phenotype (1):
- cut8 (nuclear proteasome tethering factor Cut8): cut8delta (deletion, cell growth assay) PMID:17178839

Phenotype: abolished double-strand break repair
A cellular process phenotype observed in the vegetative growth phase of the life cycle in which double-strand break repair does not occur.
Identifier: FYPO:0005436
Synonyms: abolished double-strand break repair during vegetative growth; double-strand break repair abolished
Parent terms: is a abnormal double-strand break repair during vegetative growth
